GO term: poly(A) RNA polymerase activity
Species: Candida tropicalis MYA-3404
Database: Gene Ontology annotations
Description: Catalysis of the reaction: ATP + RNA(n) = diphosphate + RNA(n)-3'-adenine ribonucleotide. The primer may be an RNA or DNA fragment, or oligo(A) bearing a 3'-OH terminal group.
Identifier: GO:1990817
Synonyms: polynucleotide adenylyltransferase activity; RNA adenylating enzyme; RNA adenyltransferase activity; RNA adenylyltransferase activity
Parent terms: is a adenylyltransferase activity
Aspect: molecular function
Evidence codes: IEA electronic annotation

Genes annotated directly (1):
- CTRG_05298 (polynucleotide adenylyltransferase): enables, IEA
